Organism: Sulfolobus acidocaldarius DSM 639
Source: iModulonDB, dataset modulome
Method: independent component analysis of an RNA expression compendium
Expression variance explained: 1.26%

Member genes:
- Saci_0301 (SACI_RS01470): DUF981 domain-containing protein [Function unknown]
- argG (SACI_RS07720): argininosuccinate synthase [Amino acid transport and metabolism]
- argH (SACI_RS07725): argininosuccinate lyase [Amino acid transport and metabolism]
- carA (SACI_RS07730): carbamoyl-phosphate synthase (glutamine-hydrolyzing) small subunit [Nucleotide transport and metabolism]
- carB (SACI_RS07735): carbamoyl-phosphate synthase (glutamine-hydrolyzing) large subunit [Nucleotide transport and metabolism]
- argX (SACI_RS07740): Glutamate--LysW ligase ArgX [Coenzyme transport and metabolism]
- Saci_1753 (SACI_RS08380): hypothetical protein
- Saci_1992 (SACI_RS09635): winged helix-turn-helix transcriptional regulator, CRISPR-Cas associated [Transcription]

iModulon: Arginine iModulon
Function: Arginine biosynthesis
Category: Amino Acid & Nucleotide Biosynthesis
